# API5

Organism: Homo sapiens
Source: Harmonizome dataset Pathway Commons Protein-Protein Interactions
Set type: interacting protein
Association: protein-protein associations from low-throughput or high-throughput protein-protein interaction data
Measurement: association by data aggregation

apoptosis inhibitor 5. This gene encodes an apoptosis inhibitory protein whose expression prevents apoptosis after growth factor deprivation. This protein suppresses the transcription factor E2F1-induced apoptosis and also interacts with, and negatively regulates Acinus, a nuclear factor involved in apoptotic DNA fragmentation. Its depletion enhances the cytotoxic action of the chemotherapeutic drugs. Multiple alternatively spliced transcript variants encoding different isoforms have been identified. [provided by RefSeq, Aug 2011] (NCBI Entrez Gene Database, 8539)

Genes (980):
A1CF, ABCF1, ABCF3, ABT1, ACIN1, ACLY, ACOT9, ACTB, ACTL6A, ACTR1A, ACTR2, ADD1, ADD3, ADNP, ADSL, AFG2A, AFG2B, AHNAK, AIMP1, AIMP2, AKAP8, ALKBH5, ALYREF, ANAPC1, ANLN,
ANXA2, ANXA7, AP1B1, AP2A1, AP3B1, APBB1IP, APEX1, AQR, ARAP1, ARCN1, ARF4, ARF5, ARFGEF2, ARHGEF1, ARHGEF2, ARID1A, ARRB1, ASCC3, ASF1A, ASPH, ATAD3A, ATIC, ATM, ATP5F1C, ATP5F1D,
ATP5PB, ATP5PO, ATR, ATRX, AUH, AURKA, AURKB, BABAM1, BAG3, BAZ1A, BCAS2, BCL7C, BCLAF1, BLM, BRD8, BRIX1, BTAF1, BUB1, BUB1B, BUB3, BUD23, BUD31, BYSL, BZW1, BZW2,
C19orf53, C1QBP, CALD1, CAMK2G, CAND1, CAPG, CAPRIN1, CAPZA1, CAVIN1, CCAR1, CCDC124, CCDC88C, CCNB1, CCNT1, CCT2, CCT3, CCT4, CCT5, CCT6A, CCT7, CCT8, CDC16, CDC23, CDC27, CDC42,
CDC5L, CDC73, CDK1, CDK12, CDK3, CDK9, CDKN2AIP, CELF1, CELF2, CFAP410, CHCHD1, CHD1L, CHD3, CHD4, CHD7, CHD8, CHEK1, CHERP, CIRBP, CKAP4, CKAP5, CLP1, CLPB, CNOT1, CNP,
COBLL1, COL17A1, COLGALT1, COPA, COPB1, COPB2, COPG1, COPG2, COPS3, COPS5, COPS6, CPNE3, CPSF1, CPSF2, CPSF3, CPSF4, CPSF6, CPSF7, CPT1A, CRYBG1, CSDE1, CSE1L, CSK, CSNK2B, CSTF2,
CSTF3, CTNNA1, CTNND1, CTTN, CUL1, CWF19L1, DAP3, DARS1, DARS2, DAZAP1, DBR1, DCTN1, DCTN2, DCUN1D1, DDX1, DDX17, DDX18, DDX19A, DDX19B, DDX21, DDX23, DDX27, DDX39A, DDX39B, DDX3X,
DDX3Y, DDX41, DDX42, DDX46, DDX47, DDX5, DDX50, DDX54, DDX55, DDX56, DDX6, DECR1, DECR2, DEPDC7, DHRS2, DHX15, DHX16, DHX38, DHX8, DHX9, DIAPH1, DIAPH3, DIDO1, DIS3, DKC1,
DMAP1, DNAH1, DNAJA1, DNAJC13, DNAJC9, DNM1L, DNM2, DOCK1, DOCK2, DPF2, DPY30, DRG1, DRG2, DSP, DTYMK, DUS3L, DYNC1H1, DYNC1LI2, EBNA1BP2, EED, EEF1A1, EEF1E1, EEFSEC, EFTUD2, EHD1,
EHD4, EHHADH, EIF2S1, EIF2S2, EIF2S3, EIF3A, EIF3B, EIF3C, EIF3D, EIF3E, EIF3F, EIF3G, EIF3H, EIF3I, EIF3K, EIF3L, EIF3M, EIF4A1, EIF4A3, EIF4B, EIF4E, EIF4G1, EIF4G2, EIF4H, EIF5B,
ELAVL1, EMG1, EML4, ENAH, EPB41L1, EPB41L2, EPPK1, EPRS1, EPS8L2, ERH, ERI1, ESF1, ETF1, ETV6, EWSR1, EXOC1, EXOC2, EXOC3, EXOC4, EXOC5, EXOC7, EXOSC10, EXOSC4, EXOSC5, EXOSC6,
FANCI, FARP1, FASN, FASTKD2, FBL, FEN1, FERMT1, FGF2, FGFBP1, FHOD1, FIP1L1, FKBP9, FMR1, FN1, FUBP1, FUBP3, FUS, FXR1, FYTTD1, G3BP1, G3BP2, GAPDH, GAR1, GATAD2A, GATAD2B,
GCN1, GEMIN4, GEMIN5, GNA14, GPKOW, GRB7, GRWD1, GSDME, GSPT1, GTF2B, GTF2E1, GTF2E2, GTF2I, GTF3C1, GTF3C2, GTF3C3, GTF3C4, GTPBP1, GTPBP10, GTPBP4, GUF1, GULP1, GVINP1, H1-0, H1-10,
H1-2, H1-3, H1-4, H1-5, H3-3A, H4C6, HACD3, HADHB, HARS1, HARS2, HBS1L, HDAC1, HDAC2, HDLBP, HELLS, HEXIM1, HEXIM2, HIP1R, HIRA, HKDC1, HLTF, HMGB1, HMGB2, HMGB3, HNF4A,
HNRNPA0, HNRNPA1, HNRNPA2B1, HNRNPA3, HNRNPAB, HNRNPC, HNRNPD, HNRNPDL, HNRNPF, HNRNPH1, HNRNPH3, HNRNPK, HNRNPL, HNRNPLL, HNRNPM, HNRNPR, HNRNPU, HNRNPUL2, HS2ST1, HSD17B4, HSDL2, HSP90AA1, HSP90AB1, HSP90B1, HSPA12A,
HSPA1B, HSPA5, HSPA8, HSPA9, HSPB1, HSPD1, HTATSF1, HTT, IARS1, IFI16, IGF2BP1, IGF2BP2, IGF2BP3, IK, ILF2, ILF3, ILK, IMP3, IMPDH2, INTS1, INTS12, INTS13, INTS3, IPO5, IPO9,
IQGAP1, KARS1, KCNAB2, KCTD12, KDM1A, KHDRBS1, KHSRP, KIF11, KIF21A, KIF27, KIF2C, KIF4A, KIFBP, KMT2D, KPNA1, KPNA2, KPNB1, KTI12, LAD1, LARP1, LARP4, LARS1, LDHA, LDHB, LDLRAP1,
LIG3, LIMS1, LIN7C, LMNA, LONP1, LRPPRC, LRRC40, LRRC47, LRRC59, LRWD1, LSG1, LSM1, LSM14A, LSM14B, LSM2, LSM3, LSM6, LSM7, LUC7L, LUC7L2, LUC7L3, LYZ, MAD1L1, MAGED2, MAP1S,
MAP2K2, MAP2K3, MAP2K7, MAP4, MAP4K4, MARCKS, MARCKSL1, MARS1, MATR3, MBD3, MCM3, MCM5, MDN1, ME2, MED1, MED4, METTL1, METTL13, MGME1, MICU1, MLH1, MLKL, MOGS, MORF4L1, MORF4L2,
MPG, MPHOSPH10, MPO, MRE11, MRM1, MRPL11, MRPL40, MRPL48, MRPS11, MRPS12, MRPS14, MRPS18B, MRPS18C, MRPS2, MRPS23, MRPS27, MRPS28, MRPS31, MRPS34, MRPS35, MRPS9, MSH2, MSH6, MTA2, MTDH,
MTHFD1, MTHFD1L, MTREX, MVP, MYBBP1A, MYH9, MYO15B, NAA38, NACC1, NARS1, NARS2, NBN, NCAPD2, NCAPG, NCAPH, NCOR1, NCOR2, NDC80, NELFA, NELFB, NELFCD, NELFE, NFATC2IP, NFIC, NIBAN2,
NIPBL, NME1, NME2, NMT1, NOA1, NOB1, NOC4L, NOLC1, NONO, NOP14, NOP16, NOP53, NOP56, NOP9, NPLOC4, NPM1, NR2C2, NR2F2, NR2F6, NSF, NSRP1, NSUN2, NSUN5, NT5C2, NUBP1,
NUCLEOLIN, NUDC, NUDT21, NUF2, NUP153, NUP155, NUP37, NUSAP1, NXF1, OLA1, ORC2, ORC3, OXSR1, P4HB, PABPC1, PABPC4, PABPN1, PAK1, PAK4, PARP1, PARP4, PARVA, PARVB, PAXIP1, PBRM1,
PBXIP1, PCBP1, PCBP2, PCF11, PDCD6IP, PDF, PDLIM7, PECR, PEG10, PEG3, PELP1, PES1, PFKM, PFKP, PGD, PHGDH, PICALM, PIK3R4, PIP4K2A, PKN2, PKP3, PLEC, PLK1, PLOD1, PLRG1,
PNN, PNO1, POGZ, POLD1, POLD2, POLD3, POLDIP3, POLE, POLR1C, POLR2A, POLR2B, POLR2C, POLR2E, POLR2H, POLR2I, POLR3A, POLR3C, POLR3D, POLRMT, POP1, POP4, POP5, PPIL4, PPP1CA, PPP1R10,
PPP2R1A, PPP2R1B, PRKAB1, PRKAG1, PRKCI, PRKDC, PRMT1, PRP4K, PRPF19, PRPF31, PRPF4, PRPF40A, PRPF6, PRPF8, PRRC2A, PRRC2C, PSMC1, PSMC2, PSMC3, PSMC4, PSMC5, PSMC6, PSMD1, PSMD11, PSMD12,
PSMD13, PSMD2, PSMD3, PSPC1, PTBP1, PTBP3, PTCD3, PUF60, PUM2, PURA, PUS1, PUS7, PUS7L, PWP1, QARS, RACGAP1, RAD18, RAD21, RAD50, RAE1, RALY, RANBP2, RANGAP1, RARS1, RARS2,
RASAL3, RBBP5, RBBP7, RBM10, RBM12, RBM14, RBM15, RBM17, RBM19, RBM22, RBM26, RBM27, RBM3, RBM39, RBM4, RBM42, RBM45, RBMX, RCC1, RCOR1, RECQL, RFC1, RFC2, RFC3, RFC4,
RFC5, RIF1, RING1, RIOK1, RNF2, RNMT, ROCK2, RPL12, RPL13, RPL17, RPL19, RPL21, RPL22, RPL23, RPL23A, RPL24, RPL26, RPL26L1, RPL27, RPL27A, RPL3, RPL31, RPL32, RPL35, RPL36,
RPL36A, RPL38, RPL4, RPL5, RPL7A, RPL8, RPLP0, RPLP2, RPN1, RPP30, RPP38, RPS10, RPS11, RPS12, RPS13, RPS14, RPS15A, RPS17, RPS18, RPS19, RPS2, RPS23, RPS24, RPS25, RPS26,
RPS27, RPS28, RPS29, RPS3, RPS3A, RPS4X, RPS4Y1, RPS4Y2, RPS6, RPS6KA4, RPS6KB2, RPS7, RPS8, RPS9, RRP12, RSL1D1, RTCA, RTCB, RTRAF, RUVBL1, RUVBL2, RXRB, S100A10, SAFB2, SART1,
SCAF4, SCYL2, SDAD1, SEC23B, SEC31B, SEH1L, SEPTIN2, SEPTIN7, SEPTIN9, SERBP1, SETX, SF3A1, SF3A2, SF3A3, SF3B1, SF3B2, SF3B3, SF3B4, SF3B5, SFPQ, SGPL1, SHMT2, SHOC2, SHROOM3, SLC1A3,
SLC25A3, SLIRP, SMARCA2, SMARCA5, SMARCAD1, SMARCB1, SMARCC1, SMARCC2, SMARCD1, SMARCE1, SMC1A, SMC2, SMC3, SMC4, SMCHD1, SMN2, SMU1, SMURF2, SND1, SNRNP200, SNRNP40, SNRNP70, SNRPA, SNRPA1, SNRPB2,
SNRPC, SNRPD1, SNRPD2, SNRPD3, SNRPE, SNUPN, SNW1, SOX15, SPATS2L, SPTAN1, SPTBN1, SQSTM1, SREK1, SRP14, SRP19, SRP54, SRP68, SRP72, SRP9, SRPRA, SRPRB, SRRM1, SRRM2, SRRT, SRSF1,
SRSF11, SRSF2, SRSF3, SRSF4, SRSF5, SRSF6, SRSF7, SRSF9, SSB, SSBP1, STAG1, STAT6, STK39, STRAP, SUB1, SUGT1, SUMO1, SUPT4H1, SUPT5H, SUPV3L1, SYMPK, SYNCRIP, SYNE1, TAF12, TAF15,
TAF9, TAOK1, TARDBP, TARS2, TBL1XR1, TBL2, TCP1, TFAM, TFB2M, TFPI, THOC1, THOC2, THRAP3, THUMPD1, TIA1, TIAL1, TJP1, TJP2, TLN1, TMEM214, TMPO, TOP1, TOX4, TP53, TRA2B,
TRAP1, TRIM25, TRIM28, TRIM29, TRIP12, TRIP13, TRMT112, TRMT2A, TRMT6, TRMT61A, TRUB1, TSG101, TSLIG2, TSLIG3A, TSLIG3B, TSN, TSR1, TTK, TUBA1C, TUBA3E, TUBA4A, TUBB, TUBB1, TUBB3, TUBB4B,
TUBG1, TUBGCP2, TUBGCP3, TUFM, TWF1, TXN, U2AF1, U2AF2, U2SURP, UBA5, UBAP2L, UBC, UBE2M, UBE2N, UBE2Q1, UBL4A, UCHL5, UHRF1, UNC45A, UPF1, UPF2, USP10, USP39, USP48, USP7,
VARS2, VASP, VIM, VPS33B, VRK1, WAPL, WDR18, WDR33, WDR5, WIZ, XPNPEP1, XPO6, XRCC1, XRCC5, XRCC6, XRN2, YARS2, YBX3, YTHDC2, YTHDF2, YTHDF3, YY1, ZC3H15, ZC3H4, ZC3HAV1,
ZFP91, ZNF326, ZNF638, ZNF787, ZRANB2

Link: http://www.ncbi.nlm.nih.gov/gene/8539
